# positive regulation of dopamine secretion

Organism: Caenorhabditis elegans
Source: Gene Ontology annotations
Aspect: biological process
Evidence codes: IMP mutant phenotype

Any process that activates or increases the frequency, rate or extent of the regulated release of dopamine.

Genes annotated directly (1):
- asic-1 (Degenerin-like protein asic-1): involved in, IMP PMID:31494966

Identifier: GO:0033603
Synonyms: up regulation of dopamine secretion; up-regulation of dopamine secretion; upregulation of dopamine secretion
Parent terms: is a regulation of dopamine secretion; is a positive regulation of catecholamine secretion
Regulates: positively regulates dopamine secretion
